Disease: Odontogenic Tumors
Species: Homo sapiens
Database: DisGeNET, all sources
UMLS: C0028880
Class: Neoplastic Process

Score 0.1 to 0.3 (3):
- HSPG2 (heparan sulfate proteoglycan 2)
- OCRL (OCRL inositol polyphosphate-5-phosphatase)
- OFD1 (OFD1 centriole and centriolar satellite protein)

Score below 0.1, mostly text-mined (59):
PTCH1 AMBN CTNNB1 IL1A PDPN BCL2 BRAF CDKN2A KRAS MDM2 MAPK3 VIM MMP20 ENAM ODAM MMP25 APC BGLAP BGN BMP2 BMP4 EPHB2 EWSR1 FGF8 FGFR3
MLANA GPC3 GLI1 HGF IL1R1 IL1RN IL6 KRT5 KRT18 KRT19 MDK MLH1 MSH2 NOS2 PDGFRB PRKAR1A MAPK1 MAP2K1 SDC1 SHH SLC2A1 SLC2A3 SMO TAFAZZIN TGFB2
TP53 VEGFA EZR AIDA COL18A1 LOXL4 MTDH RTL1 MIR15A
